Organism: Homo sapiens
Source: TFLink, small-scale evidence

Targets (4):
- ABCC6 (ATP binding cassette subfamily C member 6): chromatin immunoprecipitation assay, electrophoretic mobility shift assay, inferred by curator [HTRI, TRRUST]; PMID 29087512, 18850323, 22900683
- CRLF1 (cytokine receptor like factor 1): inferred by curator [TRRUST]; PMID 14712223, 29087512
- IGF2 (insulin like growth factor 2): inferred by curator [TRRUST]; PMID 11284386, 11888928, 10646861, 14712223, 23023303, 14695992 and 1 more
- XRCC1 (X-ray repair cross complementing 1): inferred by curator [TRRUST]; PMID 16596326, 29087512

Transcription factor: PLAG1 (PLAG1 zinc finger)
